Organism: Aspergillus nidulans FGSC A4
Source: Gene Ontology annotations
Aspect: molecular function
Evidence codes: IBA biological aspect of ancestor; IEA electronic annotation

Genes annotated directly (1):
- ANIA_07711: enables, IBA; IEA

GO term: ADP-ribose diphosphatase activity
Catalysis of the reaction: ADP-ribose + H2O = AMP + D-ribose 5-phosphate.
Identifier: GO:0047631
Synonyms: adenosine diphosphoribose pyrophosphatase activity; ADPR-PPase activity
Parent terms: is a pyrophosphatase activity
